Set: Abnormal Ventral Body Wall Morphology MP:0003384
Species: Mus musculus
Database: Enrichr library MGI Mammalian Phenotype Level 4 2024
Set type: genes associated with a phenotype
Resource: http://www.informatics.jax.org/

Genes (16):
- Fendrr (Foxf1 adjacent non-coding developmental regulatory RNA)
- Furin (furin, paired basic amino acid cleaving enzyme)
- Gpc3 (glypican 3)
- Hic1 (hypermethylated in cancer 1)
- Hoxb4 (homeobox B4)
- Mab21l2 (mab-21-like 2)
- Nr6a1 (nuclear receptor subfamily 6, group A, member 1)
- Pitx2 (paired-like homeodomain transcription factor 2)
- Porcn (porcupine O-acyltransferase)
- Smad1 (SMAD family member 1)
- Smad5 (SMAD family member 5)
- Srd5a3 (steroid 5 alpha-reductase 3)
- Tfap2a (transcription factor AP-2, alpha)
- TP63
- Vangl2 (VANGL planar cell polarity 2)
- Yap1 (yes-associated protein 1)
